Phenotype: VUM3 neuron
Species: Drosophila melanogaster
Database: FlyBase phenotype annotations (phenotypic class, or the anatomical structure affected)

Genes whose perturbation gives this phenotype (1):
- repo (reversed polarity): repo<EX84> PMID:7768175; repo<00692> PMID:7768175; repo<EX52> PMID:7768175
